Phenotype: radial glial cell
Organism: Danio rerio
Source: ZFIN single-gene phenotypes, by affected structure or process
Aspect: zebrafish anatomy
A transient cell present only in the developing CNS. Functions as both a precursor cell and as a scaffold to support neuronal migration.
Identifier: ZFA:0009292
Synonyms: radial glial cells
Parent terms: is a neuroblast (sensu Vertebrata)

Genes whose perturbation gives this phenotype (19):
- clec16a (C-type lectin domain containing 16A): (lysosome increased amount) re10Tg + CRISPR1-clec16a ZDB-PUB-221221-4; (autophagosome increased amount) re10Tg + CRISPR1-clec16a ZDB-PUB-221221-4
- eif2b5 (eukaryotic translation initiation factor 2B subunit epsilon): (apoptotic process increased occurrence) eif2b5<zc102/zc102> ZDB-PUB-201212-20
- foxi1 (forkhead box i1): (cell projection disorganized) foxi1<hi3747Tg/hi3747Tg> (AB/TU) ZDB-PUB-100910-14
- gnl3 (G protein nucleolar 3): (cell projection disorganized) gnl3<hi299Tg/hi299Tg> (AB/TU) ZDB-PUB-100910-14
- hepacama: (glial cell projection absent) hepacama<bcn1/bcn1> ZDB-PUB-191123-3
- hey1 (hes related family bHLH transcription factor with YRPW motif 1): (neuron differentiation increased occurrence) AB + MO2-hey1 ZDB-PUB-180427-2; (neuronal stem cell decreased amount) AB + MO3-hey1 ZDB-PUB-180427-2; (neuron differentiation increased occurrence) AB + MO3-hey1 ZDB-PUB-180427-2
- kif11 (kinesin family member 11): (has fewer parts of type radial glial cell aster) kif11<hi3112aTg/hi3112aTg> ZDB-PUB-140224-32
- lamb1a (laminin subunit beta 1a): (cell projection disorganized) lamb1a<hi1297Tg/hi1297Tg> (AB/TU) ZDB-PUB-100910-14
- mak16 (MAK16 homolog (S. cerevisiae)): (cell projection disorganized) mak16<hi1055aTg/hi1055aTg> (AB/TU) ZDB-PUB-100910-14
- mfge8a (milk fat globule EGF and factor V/VIII domain containing a): (stem cell population maintenance decreased process quality) AB + MO1-mfge8a ZDB-PUB-230215-35
- notch3 (notch receptor 3): (asymmetric cell division decreased process quality) notch3<fh332/fh332>; pfu102Tg/pfu102Tg ZDB-PUB-220609-6; (cell quiescence process quality) notch3<fh332/fh332> ZDB-PUB-180427-2
- pes1 (pescadillo ribosomal biogenesis factor 1): (cell projection disorganized) pes<vu166/vu166> (AB) ZDB-PUB-120306-13
- pou5f3 (POU domain, class 5, transcription factor 3): (cell projection disorganized) pou5f3<hi349Tg/hi349Tg> (AB/TU) ZDB-PUB-100910-14
- ppp1r12a (protein phosphatase 1, regulatory subunit 12A): (cell projection disorganized) ppp1r12a<hi2653Tg/hi2653Tg> (AB/TU) ZDB-PUB-100910-14
- scn1lab (sodium channel, voltage-gated, type I like, alpha b): (brain increased amount) scn1lab<uio202/uio202> (AB) ZDB-PUB-200226-7
- slco1c1 (solute carrier organic anion transporter family, member 1C1): (glial cell development process quality) slco1c1<biu16/biu16>; ck1Tg ZDB-PUB-191206-10; (cell projection increased length) slco1c1<biu16/biu16>; ck1Tg ZDB-PUB-191206-10; (cell projection morphology) slco1c1<biu16/biu16> ZDB-PUB-191206-10; 1 more
- tcf7l1b (transcription factor 7 like 1b): (cell projection irregular spatial pattern) AB + MO1-tcf7l1b ZDB-PUB-040916-2
- uhi: (decreased amount) uhi<m172/m172> (AB) ZDB-PUB-970210-18
- vrk1 (VRK serine/threonine kinase 1): (decreased amount) vrk1<zf4093/zf4093> (AB) ZDB-PUB-230712-36; (cell population proliferation decreased process quality) vrk1<zf4093/zf4093> (AB) ZDB-PUB-230712-36
